syndromic microphthalmia 6
Rattus norvegicus, Alliance of Genome Resources disease annotations

A syndromic microphthalmia characterized by clinical anophthalmia or microphthalmia, retinal dystrophy, and/or myopia, associated in some cases with cerebral anomalies that has material basis in heterozygous mutation in the BMP4 gene on chromosome 14q22.2.

Identifier: DOID:0111805
Synonyms: Anophthalmia, Clinical, With Micrognathia, Malformed Ears, Digital Anomalies, And Abnormal External Genitalia; Bakrania-Ragge syndrome; BMP4-RELATED SYNDROMIC MICROPHTHALMIA; MCOPS6; Microphthalmia And Pituitary Anomalies; microphthalmia with brain and digit anomalies
Parent terms: is a autosomal dominant disease; is a syndromic microphthalmia; is a Urogenital Abnormalities; is a Congenital Limb Deformities; is a Nervous System Malformations
Evidence codes: IEA electronic annotation

Associated genes (1):
- Bmp4 (bone morphogenetic protein 4): implicated via orthology, IEA based on BMP4 (Hsa)
